# postsynaptic density

Organism: Bos taurus
Source: Gene Ontology annotations
Aspect: cellular component
Evidence codes: IBA biological aspect of ancestor; IEA electronic annotation; ISS sequence or structural similarity

An electron dense network of proteins within and adjacent to the postsynaptic membrane of an asymmetric, neuron-neuron synapse. Its major components include neurotransmitter receptors and the proteins that spatially and functionally organize them such as anchoring and scaffolding molecules, signaling enzymes and cytoskeletal components.

Genes annotated directly (4):
- NCS1 (neuronal calcium sensor 1): located in, IEA; ISS
- CDK5R1 (cyclin dependent kinase 5 regulatory subunit 1): located in, ISS
- CRIPT (CXXC repeat containing interactor of PDZ3 domain): located in, ISS
- PICK1 (protein interacting with PRKCA 1): located in, IEA; ISS | is active in, IBA

Genes annotated directly: located in, IEA (73):
CNKSR2 ADAM10 HOMER2 ADCY8 NEURL1 NPTN FYN SLC8A3 SLC8A2 GPHN GSK3B PDPK1 IQSEC3 ARHGEF2 SEMA4F PSD MAP2 BSN DROSHA MAPK8IP2 CLSTN2 GRIN3A IGSF9B DMTN NETO1
UBE3B SHISA6 MAP1B DLG2 CALN1 SORCS2 FAM81A DLG4 ANKS1B A0AAA9S9T4 ALS2 CAMK2G GRIN2A MAP1A BMPR2 PALM SYN1 DLG5 PPP1CA GNG3 PRKN GRM1 DGCR8 NETO2 SYNGAP1
SORCS3 KLHL17 GOPC ABHD17C SPTBN1 INPP4A PKP4 ABHD17B EPS8 MPDZ SYN2 SHANK2 RGS14 SHANK3 ATP7A GPER1 FBXO45 CAMK2A ADCY1 NGFR PTPRS SRGAP2 PTEN

Genes annotated directly: is active in, IBA (16):
ABR, ADD2, AKAP5, CAMK2B, CAMK2D, DNAJC6, EEF2K, ERBIN, GAP43, NEGR1, OPCML, PPP1R9B, SCRIB, SHISA8, USP50, VASP

Genes annotated directly: is active in, IBA | located in, IEA (10):
ADD3, ADGRB1, BCR, HOMER1, HOMER3, LRRC7, NTRK2, RTN4, SH2D5, SHANK1

Genes annotated directly: is active in, IEA (18):
- CAPZB (capping actin protein of muscle Z-line subunit beta)
- RPLP0 (ribosomal protein lateral stalk subunit P0)
- CASP3 (caspase 3)
- EGLN1 (egl-9 family hypoxia inducible factor 1)
- CRTAC1 (cartilage acidic protein 1)
- PRICKLE1 (prickle planar cell polarity protein 1)
- DVL1 (dishevelled segment polarity protein 1)
- RPS25 (ribosomal protein S25)
- PAK2 (p21 (RAC1) activated kinase 2)
- RPL38 (ribosomal protein L38)
- MYO6 (myosin VI)
- PLEKHA5 (pleckstrin homology domain containing A5)
- DAPK1 (death associated protein kinase 1)
- EIF3A (eukaryotic translation initiation factor 3 subunit A)
- TSC2 (TSC complex subunit 2)
- RPL30 (ribosomal protein L30)
- PIP5K1C (phosphatidylinositol-4-phosphate 5-kinase type 1 gamma)
- MIB1 (MIB E3 ubiquitin protein ligase 1)

Genes annotated directly: located in, ISS; IEA (10):
ARF1, ARHGEF9, CAMK2N1, CDK5, DBNL, DNM2, DTNBP1, FABP5, RNF112, SYNDIG1

Genes annotated directly: is active in, IBA | located in, ISS; IEA (4):
- INSYN1 (inhibitory synaptic factor 1)
- SIGMAR1 (sigma non-opioid intracellular receptor 1)
- TMEM108 (transmembrane protein 108)
- CABP1 (calcium binding protein 1)

Further genes annotated to more specific terms (64):
- NOTCH1 (notch receptor 1)
- SEMA4C (semaphorin 4C)
- GRIN1 (glutamate ionotropic receptor NMDA type subunit 1)
- ABHD17A (abhydrolase domain containing 17A, depalmitoylase)
- KCNT1 (potassium sodium-activated channel subfamily T member 1)
- NECTIN3 (nectin cell adhesion molecule 3)
- ELFN2 (extracellular leucine rich repeat and fibronectin type III domain containing 2)
- DCC (DCC netrin 1 receptor)
- SLITRK3 (SLIT and NTRK like family member 3)
- SLITRK5 (SLIT and NTRK like family member 5)
- ASIC2 (acid sensing ion channel subunit 2)
- PLPPR4 (phospholipid phosphatase related 4)
- GRIA3 (glutamate ionotropic receptor AMPA type subunit 3)
- TMEM240 (transmembrane protein 240)
- LIN7B (lin-7 homolog B, crumbs cell polarity complex component)
- LRFN5 (leucine rich repeat and fibronectin type III domain containing 5)
- SLITRK1 (SLIT and NTRK like family member 1)
- LRRC4B (leucine rich repeat containing 4B)
- LRFN1 (leucine rich repeat and fibronectin type III domain containing 1)
- TRAPPC4 (trafficking protein particle complex subunit 4)
- GRM5 (glutamate metabotropic receptor 5)
- LIN7C (lin-7 homolog C, crumbs cell polarity complex component)
- LRFN4 (leucine rich repeat and fibronectin type III domain containing 4)
- CACNG4 (calcium voltage-gated channel auxiliary subunit gamma 4)
- IGSF21 (immunoglobin superfamily member 21)
- LRFN2 (leucine rich repeat and fibronectin type III domain containing 2)
- LRRC4C (leucine rich repeat containing 4C)
- CACNA1C (calcium voltage-gated channel subunit alpha1 C)
- DAGLA (diacylglycerol lipase alpha)
- FGF22 (fibroblast growth factor 22)
- ROBO2 (roundabout guidance receptor 2)
- CLSTN3 (calsyntenin 3)
- LRRTM3 (leucine rich repeat transmembrane neuronal 3)
- SEMA4B (semaphorin 4B)
- ADGRB3 (adhesion G protein-coupled receptor B3)
- KCNH1 (potassium voltage-gated channel subfamily H member 1)
- VANGL2 (VANGL planar cell polarity protein 2)
- ELFN1 (extracellular leucine rich repeat and fibronectin type III domain containing 1)
- GRIK3 (glutamate ionotropic receptor kainate type subunit 3)
- CACNG3 (calcium voltage-gated channel auxiliary subunit gamma 3)
- CSMD2 (CUB and Sushi multiple domains 2)
- GRIN2D (glutamate ionotropic receptor NMDA type subunit 2D)
- LIN7A (lin-7 homolog A, crumbs cell polarity complex component)
- GRIK4 (glutamate ionotropic receptor kainate type subunit 4)
- CACNG7 (calcium voltage-gated channel auxiliary subunit gamma 7)
- GRIN3B (glutamate ionotropic receptor NMDA type subunit 3B)
- GRIA2 (glutamate ionotropic receptor AMPA type subunit 2)
- CACNG8 (calcium voltage-gated channel auxiliary subunit gamma 8)
- PTK2B (protein tyrosine kinase 2 beta)
- PRR7 (proline rich 7, synaptic)
- GRIN2C (glutamate ionotropic receptor NMDA type subunit 2C)
- SHISA9 (shisa family member 9)
- GRIN2B (glutamate ionotropic receptor NMDA type subunit 2B)
- GSG1L (GSG1 like)
- RGS7BP (regulator of G protein signaling 7 binding protein)
- CACNG5 (calcium voltage-gated channel auxiliary subunit gamma 5)
- MPP2 (MAGUK p55 scaffold protein 2)
- PTPRO (protein tyrosine phosphatase receptor type O)
- CRHR1 (corticotropin releasing hormone receptor 1)
- GRID2 (glutamate ionotropic receptor delta type subunit 2)
- PRRT1 (proline rich transmembrane protein 1)
- NTM (neurotrimin)
- RGS9 (regulator of G protein signaling 9)
- GRIK5 (glutamate ionotropic receptor kainate type subunit 5)

Identifier: GO:0014069
Synonyms: neuronal postsynaptic density; post synaptic density; post-synaptic density
Parent terms: is a postsynaptic specialization; part of asymmetric synapse
Child terms with annotated genes: postsynaptic density membrane (77); postsynaptic density, intracellular component (4)
